Gene set: ZNF408
Species: Homo sapiens
Database: Enrichr library BioPlex 2017
Set type: proteins that physically interact with the named protein or belong to its complex
Resource: http://bioplex.hms.harvard.edu/

Genes (52):
- LRP4 (LDL receptor related protein 4)
- FBN2 (fibrillin 2)
- CUL7 (cullin 7)
- NELL2 (neural EGFL like 2)
- TRIM41 (tripartite motif containing 41)
- LDLR (low density lipoprotein receptor)
- SHCBP1 (SHC binding and spindle associated 1)
- SEPHS2 (selenophosphate synthetase 2)
- KIAA0232 (KIAA0232)
- CDC23 (cell division cycle 23)
- APPBP2 (amyloid beta precursor protein binding protein 2)
- MRPS7 (mitochondrial ribosomal protein S7)
- NINL (ninein like)
- MIPOL1 (mirror-image polydactyly 1)
- ZMYND8 (zinc finger MYND-type containing 8)
- AMER1 (APC membrane recruitment protein 1)
- CHAMP1 (chromosome alignment maintaining phosphoprotein 1)
- NOTCH3 (notch receptor 3)
- ZNF460 (zinc finger protein 460)
- LAMA1 (laminin subunit alpha 1)
- LZTS2 (leucine zipper tumor suppressor 2)
- FBN1 (fibrillin 1)
- APC (APC regulator of Wnt signaling pathway)
- ERBIN (erbb2 interacting protein)
- MTMR4 (myotubularin related protein 4)
- LTBP1 (latent transforming growth factor beta binding protein 1)
- ZBTB9 (zinc finger and BTB domain containing 9)
- CXXC1 (CXXC finger protein 1)
- CENPB (centromere protein B)
- LRP2 (LDL receptor related protein 2)
- VLDLR (very low density lipoprotein receptor)
- ZNF687 (zinc finger protein 687)
- FBLN5 (fibulin 5)
- FBXW8 (F-box and WD repeat domain containing 8)
- SORL1 (sortilin related receptor 1)
- WDCP (WD repeat and coiled coil containing)
- SMYD2 (SET and MYND domain containing 2)
- DAP3 (death associated protein 3)
- EFEMP1 (EGF-like fibulin extracellular matrix protein 1)
- CDC27 (cell division cycle 27)
- USP9X (ubiquitin specific peptidase 9 X-linked)
- HSPG2 (heparan sulfate proteoglycan 2)
- ANAPC2 (anaphase promoting complex subunit 2)
- FRAS1 (Fraser extracellular matrix complex subunit 1)
- RPS27A (ribosomal protein S27a)
- LRP1B (LDL receptor related protein 1B)
- ZNF592 (zinc finger protein 592)
- TUBA3C (tubulin alpha 3c)
- AGGF1 (angiogenic factor with G-patch and FHA domains 1)
- LTBP4 (latent transforming growth factor beta binding protein 4)
- CDC16 (cell division cycle 16)
- GRN (granulin precursor)
